# adenylate cyclase-activating dopamine receptor signaling pathway

Organism: Bos taurus
Source: Gene Ontology annotations
Aspect: biological process
Evidence codes: IBA biological aspect of ancestor; IDA direct assay; IEA electronic annotation

An adenylate cyclase-activating G protein-coupled receptor signaling pathway initiated by dopamine binding to its receptor, and ending with the regulation of a downstream cellular process.

Genes annotated directly (8):
- DRD1 (dopamine receptor D1): involved in, IBA
- DRD3 (dopamine receptor D3): involved in, IEA
- DRD5 (dopamine receptor D5): involved in, IEA
- GNAL (G protein subunit alpha L): involved in, IBA
- GNAS (GNAS complex locus): involved in, IBA
- GNB1 (G protein subunit beta 1): involved in, IDA PMID:18403039
- GNG2 (G protein subunit gamma 2): involved in, IDA PMID:18403039
- PTGER1 (prostaglandin E receptor 1): involved in, IEA

Identifier: GO:0007191
Synonyms: dopamine receptor, adenylate cyclase activating pathway; dopamine receptor, adenylyl cyclase activating pathway
Parent terms: is a adenylate cyclase-activating G protein-coupled receptor signaling pathway; is a G protein-coupled dopamine receptor signaling pathway
